Organism: Homo sapiens
Source: DisGeNET, all sources
Class: Laboratory Procedure

Score 0.1 to 0.3 (483):
SERPINA3, ABCA1, ABCA4, ABO, ACADM, ADCY2, ADCY5, PARP1, ADRA1B, ADRB3, ACAN, AGTR1, APOB, APOC1, APOC4, APOE, APOH, APP, FAS, AR, ARG1, BMAL1, ARRB1, ASGR1, SERPINC1,
ATM, ATP1A2, BCL3, BDKRB1, BMPR2, BRCA2, C2, C8A, MYRF, TMEM258, CASP3, CD4, CD36, SCARB1, CD40, CDKN2A, CEBPB, CETP, CHAT, CNR1, CNTF, COL4A1, COL4A2, COL9A1, COL11A2,
CPT1A, CR1L, CSNK1G3, NCAN, CYP2B6, CYP21A2, ACE, DHCR7, DHODH, DNM2, ECE1, ECHS1, EDN2, EDN3, EFNA1, CELSR2, DMTN, ESR1, MECOM, F2R, F3, F7, FANCD2, FCGR2A, FGFR4,
FRK, FUT2, FUT3, GAS6, GCKR, GPX1, GSK3B, GSR, GSTA1, GSTA2, H1-5, H3-3B, HFE, HGFAC, HLA-B, HLA-DRA, HMGCR, HNF4A, HP, HPR, HTR2A, HTR2B, ICAM1, IKBKB, IL1RAP,
IL12B, IL13RA2, ILF3, IRF3, IRS1, ITGA1, ITGB3, JAK1, JAK2, KCNE1, KCNH2, KDR, KLC1, KPNA1, KPNB1, LAIR1, LCAT, LDLR, LEPR, LIMS1, LIPC, FADS1, LPA, LRP1, LRP2,
BCAM, BORCS8-MEF2B, MITF, MMP13, MMP14, MSRA, NEB, NF1, NOS1, SERPINB2, PBX3, PCSK5, PDE4B, PEX14, PFAS, PGR, ABCB4, SERPINA1, SERPINB10, PLA2G5, PLCG1, PLEC, PNLIPRP2, PPARA, PPARD,
PPARG, PPP1R3A, PRKCE, PRKCQ, PRKDC, PSMB10, PSMD1, PTAFR, PTGS1, NECTIN2, ABCD3, RASA1, RDX, RGS12, RHCE, RORA, RP1, RPS6, RXRA, RYR2, SORT1, ATXN2, ST3GAL4, SLC4A1, SLC22A1,
SMARCA4, SP4, STAT6, SYN1, TAF4B, TAGLN, TCEA2, HNF1A, TCF7L2, TCF12, TF, TFPI, TGFBR1, TGFBR2, TGFBR3, THOP1, TIA1, TLR3, TNFAIP1, TOP1, TPM1, TRAF2, TRH, TRPS1, VCL,
VDR, VLDLR, VTN, WFS1, XRCC3, ZNF19, LRP8, EVI5, ALMS1, CUBN, CSRP3, ARID1A, BRAP, ANXA9, CYP4F2, SCARF1, SKAP1, ABCB11, DNAH11, ABCC3, RIPK1, ALDH1A2, NR1I2, ZPR1, MTMR3,
PRPF3, PCSK7, ZNF235, KL, LIPG, FADS2, MED23, PGS1, ADAMTS3, BAG4, BCAR1, NCOR1, TRAM2, PPP6R2, NOS1AP, SNX17, GAB2, SEC16A, NR1H4, AKT3, KCNE3, SH2B3, GPC6, CERT1, NAMPT,
SLC17A2, ABCC4, N4BP2L2, ZER1, TOMM40, COG5, SLC25A17, CARM1, NRG3, HBS1L, SDCCAG8, EHMT2, RALBP1, TBC1D8, IL1RAPL1, TREH, ZNF652, COBLL1, ZNF507, NLRP1, RPH3A, ARHGEF15, RAB3GAP1, LIMCH1, RAB21,
ZHX3, SETD1B, SARM1, CEP68, ZC3H4, EHBP1, CUX2, DNAJC13, TRIM2, USP24, MAU2, MLYCD, ABCA6, CORO1C, CBLC, PLA2G15, FLRT1, LMOD1, WHRN, MTHFD1L, RPAP1, UBXN7, CNTNAP2, ANKRD17, TBL2,
HAVCR1, CPAMD8, LSM1, ANGPTL3, DCPS, TMPRSS11E, MACROD1, MYLIP, NPC1L1, SNX8, OSGIN1, A1CF, INSIG2, COX16, GMIP, PRKAG2, POLK, ERGIC3, TUBA8, TM6SF2, BRWD1, UGT1A10, UGT1A8, UGT1A7, UGT1A6,
UGT1A5, UGT1A9, DDX56, UGT1A4, UGT1A1, UGT1A3, LEPROT, GATAD2A, PXK, CDKAL1, CMTM6, DUS2, RASIP1, TXNL4B, C2orf42, BANK1, RIF1, MACO1, AGPAT5, SYNJ2BP, SOX6, PEX26, WDR12, FOXJ2, RNF130,
ANGPTL8, FMN2, PDXP, CPA6, CEMIP, SCAF4, STARD9, NYNRIN, IFT80, DOCK6, DIP2B, FBRSL1, GPAM, MARK4, SUGP1, PCTP, LDAH, ABCG5, ABCG8, HS1BP3, GIGYF1, NUCKS1, MTARC1, ZNF574, CREB3L2,
ILRUN, C12orf43, KRI1, ZNF329, SMC6, CARF, C10orf88, NAA25, CCDC170, FER1L4, PBX4, SLC44A4, VMP1, TLR10, CHLSN, HDGFL2, PARP10, TIMCC, TRIM5, MYLK2, DOCK7, UNK, ZC3H12C, SLC25A21, UCN2,
STARD13, N4BP2L1, CREB3L1, MYOCD, RP1L1, TIRAP, SORCS1, FCRL3, APOA5, LRRK2, EFCAB13, CPT1C, KDF1, KLHDC7A, PIGU, PPARGC1B, POC5, UBXN2B, SPTY2D1, SPC24, IL23R, APCDD1L-DT, VPS13B, ZFPM1, TMPRSS6,
OIT3, SCAMP5, FAM24B, PRIMPOL, JMJD1C, COL24A1, PCSK9, GPX6, OFCC1, HECTD4, KSR2, HNF1A-AS1, MAMSTR, LINC01091, CYP4V2, DOK7, RNF175, TRIM59, PKD1L3, MYBPHL, RAB15, ZFP91-CNTF, BLOC1S3, GSEC, C1orf141,
LINC01344, TRAM2-AS1, VLDLR-AS1, B3GAT3P1, HAPLN4, MTHFD2L, CARINH, BDNF-AS, GAS6-AS1, ASAH2B, LINC02499, ANKDD1B, BORCS8, CDKN2B-AS1, INHCAP, RPL39P31, MEF2B, LINC01723, VIM-AS1, CPB2-AS1, SYNJ2BP-COX16, CHURC1-FNTB, APOC4-APOC2, STARD13-AS, SPRY4-AS1,
PLCG1-AS1, IL12A-AS1, RORA-AS1, LINC02571, CSRP3-AS1, LINC02741, LINC01755, LRRK2-DT

Disease: Low density lipoprotein cholesterol measurement
UMLS: C0202117
